Organism: Homo sapiens
Source: ChEA3 tissue library, circulatory
Content: genes co-expressed with the factor in samples of this tissue

Co-expressed genes (300):
GBP5, GBP4, GBP1, UBD, CXCL11, GBP2, APOL3, APOL1, WARS1, TAP1, LGALS17A, OR2I1, PSMB9, BATF2, IDO1, CXCL10, PLAAT4, ACSL5, TRIM69, IL18BP, UBE2L6, LGALS9, TTLL6, SEPTIN14P4, CLIC2,
PTGES3P1, ACP5, RP11-1094M14.8, HLA-DOA, TLR3, TAP2, BTN3A3, HLA-DQB2, STAT1, ERAP2, SPATA22, GAGE13, CD74, GBP3, GAGE12B, LGALS9B, LAP3, NLRC5, APOL2, KIF19, RP11-638I2.10, CIITA, NMI, CASP1, XXBAC-BPG181B23.6,
VRK2, RP11-753E22.3, CTSS, PARP14, CTD-2144E22.11, HLA-DOB, GBP7, PSMB8, CTD-2521M24.13, TPRX1, HMGN1P5, BTN3A1, HLA-C, PARP9, OR5D17P, DUX4L13, DTX3L, CXCL9, MLKL, PLPPR1, GOLM1, BTBD17, TRMT112P7, VN1R6P, TRIM51EP,
RP11-432M8.15, CR1L, RP11-447H19.2, AC093063.2, SAMD9L, VGLL1, AC254944.1, PSME2, NUB1, OR4B2P, ETV7, HLA-DMB, HLA-DMA, RTP4, BCO1, IL15RA, MRPL57P7, CST12P, FAM74A3, CDY20P, SBK3, ACSM4, TRIM22, AC073415.2, PPIL1P1,
AC005336.4, THEMIS3P, B2M, LINC00328-2P, ISG20, TRIM21, SDR16C6P, CYP26B1, NPIPB8, PSME1, AC000374.1, APOL4, CASP1P1, AC009950.1, IFITM1, EPSTI1, RP11-341A11.3, NLRP7, RP11-1277H1.3, HLA-E, AC243587.1, HMGN2P5, KNCN, HLA-B, AL109927.1,
CYSLTR2, KLK8, RBBP6, TBC1D15, APOL6, RP11-589M4.2, CTTNBP2, WDFY4, RP11-451F20.1, REXO1L6P, ARL14EPL, OR52L2P, P2RX7, EN2, NSRP1, DNAJA1, COX4I1P1, KLK5, RP11-12A20.11, MAL, NAF1, TOP1, GHC-602D8.2, CEACAM1, HNRNPU,
SAMHD1, DNAJA1P6, PLSCR1, GPR33, OVOL1, IRF5, RP11-627D16.2, TMEM140, SLC15A3, RP11-12A20.12, RP11-649E7.8, TAPBPL, RP11-284B18.3, DPPA2P4, SEPTIN14P2, RP11-144A16.3, IRF9, MIS18BP1, PHF11, DNTTIP2, MAGEA2B, DEK, BST2, UGT1A6, RP11-572P18.2,
UPF3B, ZNF326, TRAF1, PPP1R2C, STX11, DUXAP2, IL15, SERPINI2, LAD1, S100A14, GCLM, PSMB10, HLA-DPA1, FAM111A, AC023283.1, FLT3LG, LTA, SCAF4, CHORDC1, PIK3CG, HMGN1P19, SUZ12, AKIRIN2, BAZ1A, SLC12A7,
HMGA1, SAFB2, SSX4, SSX4B, TAF3, RP11-347C12.9, ATF3, IL6R, LRRFIP2, RP11-61L23.2, ELMOD1, SP140L, RNF138, YTHDC1, HLA-DRB5, UCHL5, DDX60, IFI35, OTUD4, FMR1, FRG2LP, PATL1, KCNB2, IRF8, UGT3A2,
RP11-279E1.1, PTPN12, USP42, CDC73, RNF19B, UNC13D, LY6G6E, IFI30, WHAMM, TNFRSF14, AP000889.2, IFIH1, DNAJC2, ACTRT1, C2CD4A, GPR142, ATP6V1G3, GP6, ZBTB21, PARP12, HLA-DRB1, CLCA3P, PAPOLA, CAMK1D, ZNF878,
CT47B1, RUFY4, PTPN7, GSDMC, HLA-DPB1, HLA-A, SRSF4, IFIT2, AMPH, LINC00431, AC093899.3, PITPNB, RP3-466I7.1, PRPF38B, CARD16, SOCS3, ZNF800, CCDC13, LGALS8, XXBAC-BPG181M17.5, XAF1, SP100, IKZF5, ZCCHC2, SDCBP,
HMGB1P3, ZNF438, OAS1, LAT, HSP90AA1, FAM111B, PSMC1P1, TSC22D2, FYTTD1, LDHAL6CP, ARID5A, DNAI2, U2SURP, LCP2, OR7E122P, AL022345.10, MC3R, CEP135, SP110, DPYS, TCAF2, OR3A2, NSUN4, UBE2D3, RP11-142C4.5

Transcription factor: IRF1 (interferon regulatory factor 1)
